Organism: Pseudomonas aeruginosa PAO1
Source: Gene Ontology annotations
Aspect: biological process
Evidence codes: IDA direct assay

Genes annotated directly (1):
- aprA (alkaline metalloproteinase): involved in, IDA PMID:22131330

GO term: negative regulation of complement activation, lectin pathway
Any process that stops, prevents, or reduces the rate of complement activation by the lectin pathway.
Identifier: GO:0001869
Synonyms: down regulation of complement activation, lectin pathway; down-regulation of complement activation, lectin pathway; downregulation of complement activation, lectin pathway; negative regulation of complement cascade, lectin pathway
Parent terms: is a regulation of complement activation, lectin pathway; is a negative regulation of innate immune response; is a negative regulation of complement activation
Regulates: negatively regulates complement activation, lectin pathway
